Kinase: STK17A (serine/threonine kinase 17a)
Species: Homo sapiens
Database: KEA3, PhosphoSitePlus 2021 library
Content: substrates from PhosphoSitePlus

Substrates (1):
TP53
